microRNA set: DNA repair (GO:0006281)
Species: Homo sapiens
Database: miEAA, GO Annotations indirect mature

microRNAs (1580):
hsa-let-7a-2-3p, hsa-let-7a-3p, hsa-let-7a-5p, hsa-let-7b-3p, hsa-let-7b-5p, hsa-let-7c-3p, hsa-let-7c-5p, hsa-let-7d-5p, hsa-let-7e-5p, hsa-let-7f-1-3p, hsa-let-7f-2-3p, hsa-let-7f-5p, hsa-let-7g-3p, hsa-let-7g-5p, hsa-let-7i-5p, hsa-miR-1-3p, hsa-miR-100-5p, hsa-miR-101-3p, hsa-miR-103a-3p, hsa-miR-105-5p, hsa-miR-106a-3p, hsa-miR-106a-5p, hsa-miR-106b-3p, hsa-miR-106b-5p, hsa-miR-107,
hsa-miR-10a-5p, hsa-miR-10b-5p, hsa-miR-1180-3p, hsa-miR-1182, hsa-miR-1183, hsa-miR-1184, hsa-miR-1185-1-3p, hsa-miR-1185-2-3p, hsa-miR-1197, hsa-miR-1199-5p, hsa-miR-1200, hsa-miR-1203, hsa-miR-1206, hsa-miR-1207-3p, hsa-miR-1207-5p, hsa-miR-1208, hsa-miR-122-3p, hsa-miR-122-5p, hsa-miR-1224-3p, hsa-miR-1224-5p, hsa-miR-1225-3p, hsa-miR-1225-5p, hsa-miR-1226-3p, hsa-miR-1226-5p, hsa-miR-1227-3p,
hsa-miR-1227-5p, hsa-miR-1228-3p, hsa-miR-1229-3p, hsa-miR-1229-5p, hsa-miR-122b-3p, hsa-miR-122b-5p, hsa-miR-1231, hsa-miR-1233-3p, hsa-miR-1233-5p, hsa-miR-1234-3p, hsa-miR-1236-3p, hsa-miR-1236-5p, hsa-miR-1237-3p, hsa-miR-1237-5p, hsa-miR-124-3p, hsa-miR-124-5p, hsa-miR-1245a, hsa-miR-1245b-3p, hsa-miR-1246, hsa-miR-1247-3p, hsa-miR-1248, hsa-miR-1249-5p, hsa-miR-1250-3p, hsa-miR-1251-3p, hsa-miR-1252-3p,
hsa-miR-1252-5p, hsa-miR-1253, hsa-miR-125a-3p, hsa-miR-125a-5p, hsa-miR-125b-2-3p, hsa-miR-125b-5p, hsa-miR-1260a, hsa-miR-1260b, hsa-miR-1262, hsa-miR-1266-3p, hsa-miR-1266-5p, hsa-miR-1267, hsa-miR-127-3p, hsa-miR-127-5p, hsa-miR-1270, hsa-miR-1271-3p, hsa-miR-1271-5p, hsa-miR-1272, hsa-miR-1273h-3p, hsa-miR-1273h-5p, hsa-miR-1275, hsa-miR-1277-5p, hsa-miR-128-1-5p, hsa-miR-128-2-5p, hsa-miR-128-3p,
hsa-miR-1285-3p, hsa-miR-129-1-3p, hsa-miR-129-2-3p, hsa-miR-129-5p, hsa-miR-1290, hsa-miR-1291, hsa-miR-1292-5p, hsa-miR-1293, hsa-miR-1295b-3p, hsa-miR-1295b-5p, hsa-miR-1296-3p, hsa-miR-1296-5p, hsa-miR-1297, hsa-miR-1301-3p, hsa-miR-1301-5p, hsa-miR-1303, hsa-miR-1304-3p, hsa-miR-1304-5p, hsa-miR-1305, hsa-miR-1306-5p, hsa-miR-1307-3p, hsa-miR-130a-3p, hsa-miR-130a-5p, hsa-miR-130b-3p, hsa-miR-130b-5p,
hsa-miR-132-3p, hsa-miR-1321, hsa-miR-1322, hsa-miR-1324, hsa-miR-133a-5p, hsa-miR-134-5p, hsa-miR-1343-3p, hsa-miR-1343-5p, hsa-miR-135a-3p, hsa-miR-135a-5p, hsa-miR-135b-3p, hsa-miR-135b-5p, hsa-miR-137-3p, hsa-miR-138-5p, hsa-miR-139-3p, hsa-miR-139-5p, hsa-miR-140-3p, hsa-miR-140-5p, hsa-miR-141-5p, hsa-miR-142-3p, hsa-miR-142-5p, hsa-miR-143-5p, hsa-miR-144-3p, hsa-miR-145-5p, hsa-miR-1468-3p,
hsa-miR-146a-5p, hsa-miR-146b-5p, hsa-miR-1470, hsa-miR-148a-3p, hsa-miR-148b-3p, hsa-miR-149-3p, hsa-miR-149-5p, hsa-miR-150-5p, hsa-miR-151a-5p, hsa-miR-152-5p, hsa-miR-153-5p, hsa-miR-155-5p, hsa-miR-1587, hsa-miR-15a-5p, hsa-miR-15b-5p, hsa-miR-16-1-3p, hsa-miR-16-5p, hsa-miR-17-3p, hsa-miR-17-5p, hsa-miR-181a-5p, hsa-miR-181b-5p, hsa-miR-181c-5p, hsa-miR-181d-5p, hsa-miR-182-5p, hsa-miR-1825,
hsa-miR-1827, hsa-miR-183-5p, hsa-miR-185-3p, hsa-miR-185-5p, hsa-miR-186-3p, hsa-miR-186-5p, hsa-miR-187-5p, hsa-miR-188-3p, hsa-miR-18a-3p, hsa-miR-18a-5p, hsa-miR-18b-5p, hsa-miR-1909-3p, hsa-miR-190a-3p, hsa-miR-1910-3p, hsa-miR-1911-5p, hsa-miR-1912-3p, hsa-miR-1913, hsa-miR-1914-3p, hsa-miR-1915-3p, hsa-miR-192-5p, hsa-miR-193b-3p, hsa-miR-193b-5p, hsa-miR-194-3p, hsa-miR-195-5p, hsa-miR-196a-3p,
hsa-miR-196a-5p, hsa-miR-196b-3p, hsa-miR-196b-5p, hsa-miR-197-3p, hsa-miR-197-5p, hsa-miR-1972, hsa-miR-1976, hsa-miR-199a-5p, hsa-miR-19a-3p, hsa-miR-19b-3p, hsa-miR-202-3p, hsa-miR-202-5p, hsa-miR-203a-3p, hsa-miR-203a-5p, hsa-miR-203b-3p, hsa-miR-204-3p, hsa-miR-205-3p, hsa-miR-205-5p, hsa-miR-2053, hsa-miR-208a-3p, hsa-miR-208a-5p, hsa-miR-208b-3p, hsa-miR-208b-5p, hsa-miR-20a-3p, hsa-miR-20a-5p,
hsa-miR-20b-3p, hsa-miR-20b-5p, hsa-miR-21-3p, hsa-miR-21-5p, hsa-miR-210-3p, hsa-miR-210-5p, hsa-miR-211-3p, hsa-miR-2110, hsa-miR-2113, hsa-miR-2114-3p, hsa-miR-2115-3p, hsa-miR-212-3p, hsa-miR-212-5p, hsa-miR-214-3p, hsa-miR-214-5p, hsa-miR-215-3p, hsa-miR-215-5p, hsa-miR-216a-3p, hsa-miR-216a-5p, hsa-miR-216b-3p, hsa-miR-216b-5p, hsa-miR-217-5p, hsa-miR-218-1-3p, hsa-miR-218-5p, hsa-miR-219a-1-3p,
hsa-miR-219a-2-3p, hsa-miR-221-3p, hsa-miR-221-5p, hsa-miR-222-3p, hsa-miR-223-3p, hsa-miR-223-5p, hsa-miR-2276-3p, hsa-miR-2276-5p, hsa-miR-2355-5p, hsa-miR-23a-3p, hsa-miR-23a-5p, hsa-miR-23b-3p, hsa-miR-23b-5p, hsa-miR-23c, hsa-miR-24-3p, hsa-miR-2467-3p, hsa-miR-2467-5p, hsa-miR-25-3p, hsa-miR-25-5p, hsa-miR-2681-5p, hsa-miR-2682-3p, hsa-miR-2682-5p, hsa-miR-26a-5p, hsa-miR-26b-5p, hsa-miR-27a-3p,
hsa-miR-27a-5p, hsa-miR-27b-3p, hsa-miR-27b-5p, hsa-miR-28-5p, hsa-miR-2909, hsa-miR-296-3p, hsa-miR-298, hsa-miR-299-5p, hsa-miR-29a-3p, hsa-miR-29a-5p, hsa-miR-29b-1-5p, hsa-miR-29b-2-5p, hsa-miR-29b-3p, hsa-miR-29c-3p, hsa-miR-300, hsa-miR-301a-3p, hsa-miR-301a-5p, hsa-miR-301b-3p, hsa-miR-301b-5p, hsa-miR-302a-3p, hsa-miR-302b-3p, hsa-miR-302b-5p, hsa-miR-302c-3p, hsa-miR-302c-5p, hsa-miR-302d-3p,
hsa-miR-302d-5p, hsa-miR-302e, hsa-miR-302f, hsa-miR-3065-3p, hsa-miR-3065-5p, hsa-miR-3074-3p, hsa-miR-3074-5p, hsa-miR-30a-3p, hsa-miR-30a-5p, hsa-miR-30b-3p, hsa-miR-30b-5p, hsa-miR-30c-1-3p, hsa-miR-30c-2-3p, hsa-miR-30c-5p, hsa-miR-30d-3p, hsa-miR-30d-5p, hsa-miR-30e-3p, hsa-miR-30e-5p, hsa-miR-31-3p, hsa-miR-31-5p, hsa-miR-3117-3p, hsa-miR-3118, hsa-miR-3119, hsa-miR-3120-5p, hsa-miR-3121-3p,
hsa-miR-3121-5p, hsa-miR-3122, hsa-miR-3123, hsa-miR-3124-3p, hsa-miR-3125, hsa-miR-3126-5p, hsa-miR-3128, hsa-miR-3129-3p, hsa-miR-3130-5p, hsa-miR-3132, hsa-miR-3133, hsa-miR-3135a, hsa-miR-3135b, hsa-miR-3136-5p, hsa-miR-3137, hsa-miR-3139, hsa-miR-3140-3p, hsa-miR-3141, hsa-miR-3143, hsa-miR-3145-3p, hsa-miR-3148, hsa-miR-3149, hsa-miR-3150a-3p, hsa-miR-3150b-3p, hsa-miR-3151-3p,
hsa-miR-3152-3p, hsa-miR-3152-5p, hsa-miR-3153, hsa-miR-3154, hsa-miR-3155a, hsa-miR-3155b, hsa-miR-3156-3p, hsa-miR-3157-5p, hsa-miR-3159, hsa-miR-3160-3p, hsa-miR-3160-5p, hsa-miR-3161, hsa-miR-3162-5p, hsa-miR-3163, hsa-miR-3164, hsa-miR-3166, hsa-miR-3167, hsa-miR-3169, hsa-miR-3170, hsa-miR-3173-3p, hsa-miR-3174, hsa-miR-3175, hsa-miR-3179, hsa-miR-3182, hsa-miR-3184-5p,
hsa-miR-3185, hsa-miR-3187-3p, hsa-miR-3187-5p, hsa-miR-3188, hsa-miR-3189-3p, hsa-miR-3189-5p, hsa-miR-3190-3p, hsa-miR-3190-5p, hsa-miR-3192-3p, hsa-miR-3192-5p, hsa-miR-3194-3p, hsa-miR-3199, hsa-miR-32-3p, hsa-miR-32-5p, hsa-miR-3200-3p, hsa-miR-3202, hsa-miR-320a-3p, hsa-miR-320b, hsa-miR-323a-3p, hsa-miR-324-3p, hsa-miR-324-5p, hsa-miR-326, hsa-miR-328-3p, hsa-miR-329-3p, hsa-miR-329-5p,
hsa-miR-330-3p, hsa-miR-331-3p, hsa-miR-331-5p, hsa-miR-335-3p, hsa-miR-335-5p, hsa-miR-337-3p, hsa-miR-338-3p, hsa-miR-339-5p, hsa-miR-33a-3p, hsa-miR-33a-5p, hsa-miR-33b-3p, hsa-miR-340-3p, hsa-miR-340-5p, hsa-miR-342-3p, hsa-miR-342-5p, hsa-miR-345-5p, hsa-miR-346, hsa-miR-34a-5p, hsa-miR-34b-3p, hsa-miR-34b-5p, hsa-miR-34c-5p, hsa-miR-3529-3p, hsa-miR-3529-5p, hsa-miR-3606-3p, hsa-miR-3606-5p,
hsa-miR-3609, hsa-miR-361-3p, hsa-miR-361-5p, hsa-miR-3612, hsa-miR-3613-3p, hsa-miR-3614-5p, hsa-miR-3615, hsa-miR-3616-5p, hsa-miR-3617-5p, hsa-miR-3619-5p, hsa-miR-362-3p, hsa-miR-3620-5p, hsa-miR-3622a-3p, hsa-miR-3622b-3p, hsa-miR-363-3p, hsa-miR-363-5p, hsa-miR-3646, hsa-miR-3649, hsa-miR-3652, hsa-miR-3659, hsa-miR-365a-5p, hsa-miR-365b-5p, hsa-miR-3661, hsa-miR-3662, hsa-miR-3663-3p,
hsa-miR-3663-5p, hsa-miR-3664-3p, hsa-miR-3664-5p, hsa-miR-3665, hsa-miR-3666, hsa-miR-3667-3p, hsa-miR-3667-5p, hsa-miR-3668, hsa-miR-367-3p, hsa-miR-367-5p, hsa-miR-3670, hsa-miR-3671, hsa-miR-3672, hsa-miR-3674, hsa-miR-3675-3p, hsa-miR-3677-5p, hsa-miR-3679-3p, hsa-miR-3680-3p, hsa-miR-3681-3p, hsa-miR-3681-5p, hsa-miR-3682-5p, hsa-miR-3685, hsa-miR-3686, hsa-miR-3688-3p, hsa-miR-3689a-3p,
hsa-miR-3689b-3p, hsa-miR-3689c, hsa-miR-3689d, hsa-miR-370-3p, hsa-miR-3714, hsa-miR-371a-3p, hsa-miR-371a-5p, hsa-miR-371b-3p, hsa-miR-371b-5p, hsa-miR-372-3p, hsa-miR-372-5p, hsa-miR-373-3p, hsa-miR-373-5p, hsa-miR-374a-5p, hsa-miR-375-3p, hsa-miR-376a-2-5p, hsa-miR-376a-3p, hsa-miR-376a-5p, hsa-miR-376b-3p, hsa-miR-377-3p, hsa-miR-377-5p, hsa-miR-378a-5p, hsa-miR-378g, hsa-miR-379-5p, hsa-miR-381-3p,
hsa-miR-383-3p, hsa-miR-383-5p, hsa-miR-384, hsa-miR-3907, hsa-miR-3910, hsa-miR-3913-5p, hsa-miR-3914, hsa-miR-3916, hsa-miR-3918, hsa-miR-3919, hsa-miR-3921, hsa-miR-3924, hsa-miR-3925-3p, hsa-miR-3925-5p, hsa-miR-3926, hsa-miR-3927-3p, hsa-miR-3928-5p, hsa-miR-3929, hsa-miR-3934-3p, hsa-miR-3934-5p, hsa-miR-3935, hsa-miR-3937, hsa-miR-3940-3p, hsa-miR-3940-5p, hsa-miR-3941,
hsa-miR-3942-3p, hsa-miR-3942-5p, hsa-miR-3943, hsa-miR-3973, hsa-miR-3975, hsa-miR-409-3p, hsa-miR-410-3p, hsa-miR-411-5p, hsa-miR-412-3p, hsa-miR-421, hsa-miR-423-3p, hsa-miR-423-5p, hsa-miR-424-5p, hsa-miR-4251, hsa-miR-4252, hsa-miR-4253, hsa-miR-4254, hsa-miR-4255, hsa-miR-4256, hsa-miR-4257, hsa-miR-4259, hsa-miR-4260, hsa-miR-4261, hsa-miR-4262, hsa-miR-4263,
hsa-miR-4266, hsa-miR-4267, hsa-miR-4268, hsa-miR-4269, hsa-miR-4270, hsa-miR-4271, hsa-miR-4276, hsa-miR-4278, hsa-miR-4279, hsa-miR-4280, hsa-miR-4282, hsa-miR-4284, hsa-miR-4287, hsa-miR-4288, hsa-miR-4289, hsa-miR-4291, hsa-miR-4293, hsa-miR-4294, hsa-miR-4295, hsa-miR-4301, hsa-miR-4303, hsa-miR-4306, hsa-miR-4307, hsa-miR-431-3p, hsa-miR-431-5p,
hsa-miR-4310, hsa-miR-4313, hsa-miR-4314, hsa-miR-4318, hsa-miR-4319, hsa-miR-4320, hsa-miR-4321, hsa-miR-4323, hsa-miR-4324, hsa-miR-4325, hsa-miR-4326, hsa-miR-4330, hsa-miR-4421, hsa-miR-4423-5p, hsa-miR-4424, hsa-miR-4425, hsa-miR-4426, hsa-miR-4427, hsa-miR-4428, hsa-miR-4430, hsa-miR-4432, hsa-miR-4433a-3p, hsa-miR-4434, hsa-miR-4435, hsa-miR-4436a,
hsa-miR-4436b-3p, hsa-miR-4436b-5p, hsa-miR-4437, hsa-miR-4438, hsa-miR-4439, hsa-miR-4441, hsa-miR-4443, hsa-miR-4446-3p, hsa-miR-4446-5p, hsa-miR-4447, hsa-miR-4448, hsa-miR-4450, hsa-miR-4451, hsa-miR-4453, hsa-miR-4454, hsa-miR-4455, hsa-miR-4457, hsa-miR-4458, hsa-miR-4460, hsa-miR-4463, hsa-miR-4464, hsa-miR-4465, hsa-miR-4468, hsa-miR-4469, hsa-miR-4470,
hsa-miR-4472, hsa-miR-4474-5p, hsa-miR-4475, hsa-miR-4476, hsa-miR-4477a, hsa-miR-4477b, hsa-miR-4478, hsa-miR-4480, hsa-miR-4481, hsa-miR-4482-5p, hsa-miR-4483, hsa-miR-4484, hsa-miR-4487, hsa-miR-4488, hsa-miR-4489, hsa-miR-4491, hsa-miR-4492, hsa-miR-4496, hsa-miR-4497, hsa-miR-4498, hsa-miR-4499, hsa-miR-449b-3p, hsa-miR-449c-5p, hsa-miR-4500, hsa-miR-4502,
hsa-miR-4503, hsa-miR-4504, hsa-miR-4505, hsa-miR-4506, hsa-miR-4507, hsa-miR-450a-1-3p, hsa-miR-450a-2-3p, hsa-miR-450b-5p, hsa-miR-4510, hsa-miR-4511, hsa-miR-4513, hsa-miR-4514, hsa-miR-4515, hsa-miR-4516, hsa-miR-4518, hsa-miR-4519, hsa-miR-451b, hsa-miR-452-5p, hsa-miR-4521, hsa-miR-4522, hsa-miR-4524a-3p, hsa-miR-4524a-5p, hsa-miR-4524b-3p, hsa-miR-4524b-5p, hsa-miR-4525,
hsa-miR-4530, hsa-miR-4531, hsa-miR-4534, hsa-miR-4536-5p, hsa-miR-4537, hsa-miR-4538, hsa-miR-454-3p, hsa-miR-455-3p, hsa-miR-455-5p, hsa-miR-4632-5p, hsa-miR-4633-3p, hsa-miR-4634, hsa-miR-4635, hsa-miR-4637, hsa-miR-4638-5p, hsa-miR-4639-3p, hsa-miR-4640-5p, hsa-miR-4643, hsa-miR-4644, hsa-miR-4645-3p, hsa-miR-4645-5p, hsa-miR-4646-5p, hsa-miR-4647, hsa-miR-4649-3p, hsa-miR-4650-3p,
hsa-miR-4650-5p, hsa-miR-4651, hsa-miR-4652-3p, hsa-miR-4652-5p, hsa-miR-4653-3p, hsa-miR-4653-5p, hsa-miR-4654, hsa-miR-4656, hsa-miR-4657, hsa-miR-4659a-3p, hsa-miR-4659b-3p, hsa-miR-466, hsa-miR-4661-5p, hsa-miR-4662a-3p, hsa-miR-4662a-5p, hsa-miR-4662b, hsa-miR-4664-3p, hsa-miR-4664-5p, hsa-miR-4665-5p, hsa-miR-4666a-3p, hsa-miR-4666a-5p, hsa-miR-4667-3p, hsa-miR-4668-5p, hsa-miR-4670-3p, hsa-miR-4672,
hsa-miR-4673, hsa-miR-4674, hsa-miR-4675, hsa-miR-4676-3p, hsa-miR-4676-5p, hsa-miR-4677-3p, hsa-miR-4678, hsa-miR-4679, hsa-miR-4680-3p, hsa-miR-4683, hsa-miR-4684-5p, hsa-miR-4685-3p, hsa-miR-4685-5p, hsa-miR-4686, hsa-miR-4687-5p, hsa-miR-4689, hsa-miR-4691-5p, hsa-miR-4692, hsa-miR-4693-3p, hsa-miR-4693-5p, hsa-miR-4695-3p, hsa-miR-4695-5p, hsa-miR-4696, hsa-miR-4697-5p, hsa-miR-4698,
hsa-miR-4700-3p, hsa-miR-4701-3p, hsa-miR-4701-5p, hsa-miR-4703-3p, hsa-miR-4703-5p, hsa-miR-4704-3p, hsa-miR-4708-3p, hsa-miR-4709-5p, hsa-miR-4710, hsa-miR-4711-3p, hsa-miR-4711-5p, hsa-miR-4712-5p, hsa-miR-4713-3p, hsa-miR-4713-5p, hsa-miR-4714-5p, hsa-miR-4715-3p, hsa-miR-4716-3p, hsa-miR-4716-5p, hsa-miR-4717-5p, hsa-miR-4719, hsa-miR-4720-3p, hsa-miR-4722-3p, hsa-miR-4722-5p, hsa-miR-4723-5p, hsa-miR-4724-5p,
hsa-miR-4725-3p, hsa-miR-4726-3p, hsa-miR-4726-5p, hsa-miR-4727-3p, hsa-miR-4727-5p, hsa-miR-4728-5p, hsa-miR-4729, hsa-miR-4731-3p, hsa-miR-4731-5p, hsa-miR-4732-3p, hsa-miR-4733-3p, hsa-miR-4735-3p, hsa-miR-4735-5p, hsa-miR-4736, hsa-miR-4739, hsa-miR-4740-3p, hsa-miR-4741, hsa-miR-4742-3p, hsa-miR-4743-3p, hsa-miR-4743-5p, hsa-miR-4745-5p, hsa-miR-4747-3p, hsa-miR-4747-5p, hsa-miR-4748, hsa-miR-4749-3p,
hsa-miR-4750-3p, hsa-miR-4751, hsa-miR-4752, hsa-miR-4753-3p, hsa-miR-4755-3p, hsa-miR-4755-5p, hsa-miR-4756-3p, hsa-miR-4756-5p, hsa-miR-4757-5p, hsa-miR-4759, hsa-miR-4760-3p, hsa-miR-4760-5p, hsa-miR-4761-3p, hsa-miR-4761-5p, hsa-miR-4762-3p, hsa-miR-4762-5p, hsa-miR-4763-3p, hsa-miR-4763-5p, hsa-miR-4765, hsa-miR-4768-3p, hsa-miR-4768-5p, hsa-miR-4769-3p, hsa-miR-4769-5p, hsa-miR-4771, hsa-miR-4772-3p,
hsa-miR-4772-5p, hsa-miR-4773, hsa-miR-4774-3p, hsa-miR-4775, hsa-miR-4777-3p, hsa-miR-4777-5p, hsa-miR-4778-5p, hsa-miR-4779, hsa-miR-4781-3p, hsa-miR-4784, hsa-miR-4786-3p, hsa-miR-4786-5p, hsa-miR-4789-3p, hsa-miR-4789-5p, hsa-miR-4793-3p, hsa-miR-4793-5p, hsa-miR-4794, hsa-miR-4795-5p, hsa-miR-4796-3p, hsa-miR-4798-5p, hsa-miR-4799-5p, hsa-miR-4801, hsa-miR-4802-3p, hsa-miR-4802-5p, hsa-miR-4803,
hsa-miR-4804-3p, hsa-miR-483-3p, hsa-miR-483-5p, hsa-miR-484, hsa-miR-485-3p, hsa-miR-485-5p, hsa-miR-486-3p, hsa-miR-486-5p, hsa-miR-487a-3p, hsa-miR-488-5p, hsa-miR-490-3p, hsa-miR-491-3p, hsa-miR-491-5p, hsa-miR-492, hsa-miR-493-3p, hsa-miR-493-5p, hsa-miR-495-3p, hsa-miR-496, hsa-miR-497-3p, hsa-miR-497-5p, hsa-miR-498-5p, hsa-miR-4999-3p, hsa-miR-499a-3p, hsa-miR-499a-5p, hsa-miR-499b-3p,
hsa-miR-499b-5p, hsa-miR-5000-3p, hsa-miR-5000-5p, hsa-miR-5001-3p, hsa-miR-5001-5p, hsa-miR-5002-3p, hsa-miR-5003-3p, hsa-miR-5003-5p, hsa-miR-5004-5p, hsa-miR-5006-3p, hsa-miR-5007-3p, hsa-miR-5007-5p, hsa-miR-5008-3p, hsa-miR-5008-5p, hsa-miR-5009-3p, hsa-miR-500a-3p, hsa-miR-500a-5p, hsa-miR-500b-3p, hsa-miR-501-5p, hsa-miR-5010-3p, hsa-miR-5010-5p, hsa-miR-5011-5p, hsa-miR-502-5p, hsa-miR-503-5p, hsa-miR-504-3p,
hsa-miR-504-5p, hsa-miR-505-3p, hsa-miR-505-5p, hsa-miR-506-5p, hsa-miR-507, hsa-miR-508-5p, hsa-miR-5087, hsa-miR-5089-3p, hsa-miR-5089-5p, hsa-miR-509-3p, hsa-miR-5091, hsa-miR-5092, hsa-miR-5093, hsa-miR-510-3p, hsa-miR-510-5p, hsa-miR-511-3p, hsa-miR-511-5p, hsa-miR-512-3p, hsa-miR-512-5p, hsa-miR-513a-3p, hsa-miR-513a-5p, hsa-miR-513b-3p, hsa-miR-513b-5p, hsa-miR-513c-3p, hsa-miR-513c-5p,
hsa-miR-514a-5p, hsa-miR-514b-5p, hsa-miR-515-3p, hsa-miR-516a-3p, hsa-miR-516b-3p, hsa-miR-5186, hsa-miR-5187-3p, hsa-miR-5187-5p, hsa-miR-5189-5p, hsa-miR-518a-5p, hsa-miR-518d-5p, hsa-miR-518e-5p, hsa-miR-518f-5p, hsa-miR-5192, hsa-miR-5193, hsa-miR-5194, hsa-miR-5196-3p, hsa-miR-5196-5p, hsa-miR-5197-3p, hsa-miR-5197-5p, hsa-miR-519a-3p, hsa-miR-519a-5p, hsa-miR-519b-3p, hsa-miR-519b-5p, hsa-miR-519c-3p,
hsa-miR-519c-5p, hsa-miR-519d-3p, hsa-miR-519e-3p, hsa-miR-520a-3p, hsa-miR-520a-5p, hsa-miR-520b-3p, hsa-miR-520c-3p, hsa-miR-520c-5p, hsa-miR-520d-3p, hsa-miR-520d-5p, hsa-miR-520e-3p, hsa-miR-520f-3p, hsa-miR-520g-3p, hsa-miR-520g-5p, hsa-miR-520h, hsa-miR-522-5p, hsa-miR-523-5p, hsa-miR-524-5p, hsa-miR-525-5p, hsa-miR-526a-5p, hsa-miR-526b-3p, hsa-miR-526b-5p, hsa-miR-527, hsa-miR-532-3p, hsa-miR-539-3p,
hsa-miR-539-5p, hsa-miR-541-5p, hsa-miR-542-3p, hsa-miR-543, hsa-miR-544a, hsa-miR-544b, hsa-miR-548a-3p, hsa-miR-548a-5p, hsa-miR-548aa, hsa-miR-548ab, hsa-miR-548ac, hsa-miR-548ad-5p, hsa-miR-548ae-3p, hsa-miR-548ae-5p, hsa-miR-548ag, hsa-miR-548ah-3p, hsa-miR-548ah-5p, hsa-miR-548ai, hsa-miR-548aj-3p, hsa-miR-548aj-5p, hsa-miR-548ak, hsa-miR-548am-3p, hsa-miR-548am-5p, hsa-miR-548an, hsa-miR-548ap-3p,
hsa-miR-548ap-5p, hsa-miR-548aq-3p, hsa-miR-548aq-5p, hsa-miR-548ar-3p, hsa-miR-548ar-5p, hsa-miR-548as-3p, hsa-miR-548as-5p, hsa-miR-548at-3p, hsa-miR-548at-5p, hsa-miR-548au-5p, hsa-miR-548av-3p, hsa-miR-548av-5p, hsa-miR-548aw, hsa-miR-548ay-3p, hsa-miR-548ay-5p, hsa-miR-548az-3p, hsa-miR-548az-5p, hsa-miR-548b-5p, hsa-miR-548ba, hsa-miR-548bb-3p, hsa-miR-548bb-5p, hsa-miR-548c-5p, hsa-miR-548d-3p, hsa-miR-548d-5p, hsa-miR-548e-3p,
hsa-miR-548e-5p, hsa-miR-548f-3p, hsa-miR-548f-5p, hsa-miR-548g-3p, hsa-miR-548g-5p, hsa-miR-548h-3p, hsa-miR-548h-5p, hsa-miR-548i, hsa-miR-548j-3p, hsa-miR-548j-5p, hsa-miR-548k, hsa-miR-548l, hsa-miR-548m, hsa-miR-548n, hsa-miR-548o-5p, hsa-miR-548p, hsa-miR-548s, hsa-miR-548t-3p, hsa-miR-548t-5p, hsa-miR-548u, hsa-miR-548w, hsa-miR-548x-3p, hsa-miR-548x-5p, hsa-miR-548y, hsa-miR-548z,
hsa-miR-550a-3-5p, hsa-miR-550a-5p, hsa-miR-550b-2-5p, hsa-miR-551b-5p, hsa-miR-552-3p, hsa-miR-552-5p, hsa-miR-555, hsa-miR-556-3p, hsa-miR-557, hsa-miR-5571-3p, hsa-miR-5571-5p, hsa-miR-5572, hsa-miR-558, hsa-miR-5580-3p, hsa-miR-5580-5p, hsa-miR-5582-3p, hsa-miR-5583-3p, hsa-miR-5583-5p, hsa-miR-5584-5p, hsa-miR-5585-3p, hsa-miR-5585-5p, hsa-miR-5586-5p, hsa-miR-5587-3p, hsa-miR-5587-5p, hsa-miR-5589-3p,
hsa-miR-5589-5p, hsa-miR-559, hsa-miR-5590-3p, hsa-miR-5591-3p, hsa-miR-561-3p, hsa-miR-561-5p, hsa-miR-564, hsa-miR-5680, hsa-miR-5681a, hsa-miR-5681b, hsa-miR-5682, hsa-miR-5683, hsa-miR-5688, hsa-miR-569, hsa-miR-5690, hsa-miR-5691, hsa-miR-5692a, hsa-miR-5693, hsa-miR-5694, hsa-miR-5697, hsa-miR-5698, hsa-miR-5699-3p, hsa-miR-570-5p, hsa-miR-5700, hsa-miR-5701,
hsa-miR-5702, hsa-miR-5703, hsa-miR-571, hsa-miR-573, hsa-miR-574-3p, hsa-miR-574-5p, hsa-miR-575, hsa-miR-576-3p, hsa-miR-576-5p, hsa-miR-577, hsa-miR-5787, hsa-miR-580-3p, hsa-miR-580-5p, hsa-miR-586, hsa-miR-587, hsa-miR-588, hsa-miR-589-3p, hsa-miR-590-3p, hsa-miR-590-5p, hsa-miR-592, hsa-miR-593-5p, hsa-miR-595, hsa-miR-596, hsa-miR-597-5p, hsa-miR-598-3p,
hsa-miR-599, hsa-miR-603, hsa-miR-604, hsa-miR-605-3p, hsa-miR-605-5p, hsa-miR-606, hsa-miR-6069, hsa-miR-607, hsa-miR-6070, hsa-miR-6072, hsa-miR-6073, hsa-miR-6074, hsa-miR-6075, hsa-miR-6076, hsa-miR-6077, hsa-miR-6079, hsa-miR-608, hsa-miR-6080, hsa-miR-6083, hsa-miR-6085, hsa-miR-6086, hsa-miR-6089, hsa-miR-609, hsa-miR-610, hsa-miR-612,
hsa-miR-6124, hsa-miR-6126, hsa-miR-6127, hsa-miR-6129, hsa-miR-6130, hsa-miR-6131, hsa-miR-6133, hsa-miR-6134, hsa-miR-615-3p, hsa-miR-616-5p, hsa-miR-617, hsa-miR-618, hsa-miR-619-3p, hsa-miR-619-5p, hsa-miR-620, hsa-miR-624-3p, hsa-miR-624-5p, hsa-miR-625-3p, hsa-miR-625-5p, hsa-miR-626, hsa-miR-627-3p, hsa-miR-627-5p, hsa-miR-628-5p, hsa-miR-629-3p, hsa-miR-629-5p,
hsa-miR-630, hsa-miR-631, hsa-miR-632, hsa-miR-634, hsa-miR-635, hsa-miR-636, hsa-miR-641, hsa-miR-642a-5p, hsa-miR-642b-5p, hsa-miR-643, hsa-miR-646, hsa-miR-647, hsa-miR-648, hsa-miR-6499-3p, hsa-miR-650, hsa-miR-6500-3p, hsa-miR-6500-5p, hsa-miR-6501-3p, hsa-miR-6501-5p, hsa-miR-6502-5p, hsa-miR-6504-3p, hsa-miR-6505-3p, hsa-miR-6506-5p, hsa-miR-6507-5p, hsa-miR-6509-3p,
hsa-miR-651-3p, hsa-miR-6510-3p, hsa-miR-6511a-5p, hsa-miR-6511b-5p, hsa-miR-6512-3p, hsa-miR-6512-5p, hsa-miR-6513-3p, hsa-miR-6513-5p, hsa-miR-6514-3p, hsa-miR-6514-5p, hsa-miR-6515-5p, hsa-miR-6516-3p, hsa-miR-6516-5p, hsa-miR-654-3p, hsa-miR-655-5p, hsa-miR-657, hsa-miR-658, hsa-miR-659-3p, hsa-miR-660-3p, hsa-miR-661, hsa-miR-663a, hsa-miR-664a-5p, hsa-miR-665, hsa-miR-670-3p, hsa-miR-670-5p,
hsa-miR-6715a-3p, hsa-miR-6715b-5p, hsa-miR-6716-5p, hsa-miR-6719-3p, hsa-miR-6720-5p, hsa-miR-6721-5p, hsa-miR-6722-3p, hsa-miR-6722-5p, hsa-miR-6727-3p, hsa-miR-6728-5p, hsa-miR-6729-3p, hsa-miR-6731-5p, hsa-miR-6732-5p, hsa-miR-6733-3p, hsa-miR-6733-5p, hsa-miR-6734-3p, hsa-miR-6734-5p, hsa-miR-6735-5p, hsa-miR-6736-3p, hsa-miR-6736-5p, hsa-miR-6737-3p, hsa-miR-6737-5p, hsa-miR-6738-5p, hsa-miR-6739-5p, hsa-miR-6740-5p,
hsa-miR-6741-3p, hsa-miR-6742-3p, hsa-miR-6744-3p, hsa-miR-6745, hsa-miR-6746-3p, hsa-miR-6746-5p, hsa-miR-6747-3p, hsa-miR-6747-5p, hsa-miR-6748-3p, hsa-miR-6748-5p, hsa-miR-6749-3p, hsa-miR-675-5p, hsa-miR-6751-3p, hsa-miR-6751-5p, hsa-miR-6752-3p, hsa-miR-6752-5p, hsa-miR-6753-5p, hsa-miR-6754-5p, hsa-miR-6755-3p, hsa-miR-6755-5p, hsa-miR-6756-5p, hsa-miR-6757-3p, hsa-miR-6757-5p, hsa-miR-6758-3p, hsa-miR-6758-5p,
hsa-miR-6760-5p, hsa-miR-6762-3p, hsa-miR-6762-5p, hsa-miR-6763-5p, hsa-miR-6764-5p, hsa-miR-6765-3p, hsa-miR-6765-5p, hsa-miR-6766-5p, hsa-miR-6767-3p, hsa-miR-6768-3p, hsa-miR-6768-5p, hsa-miR-6769a-3p, hsa-miR-6769a-5p, hsa-miR-6769b-5p, hsa-miR-6770-5p, hsa-miR-6771-3p, hsa-miR-6771-5p, hsa-miR-6772-3p, hsa-miR-6772-5p, hsa-miR-6773-3p, hsa-miR-6774-5p, hsa-miR-6775-3p, hsa-miR-6776-5p, hsa-miR-6777-3p, hsa-miR-6777-5p,
hsa-miR-6778-3p, hsa-miR-6778-5p, hsa-miR-6779-3p, hsa-miR-6779-5p, hsa-miR-6780a-5p, hsa-miR-6780b-5p, hsa-miR-6781-3p, hsa-miR-6782-3p, hsa-miR-6782-5p, hsa-miR-6783-3p, hsa-miR-6783-5p, hsa-miR-6785-5p, hsa-miR-6786-3p, hsa-miR-6787-3p, hsa-miR-6788-5p, hsa-miR-6789-5p, hsa-miR-6790-3p, hsa-miR-6791-3p, hsa-miR-6792-3p, hsa-miR-6792-5p, hsa-miR-6794-3p, hsa-miR-6794-5p, hsa-miR-6795-5p, hsa-miR-6796-3p, hsa-miR-6797-3p,
hsa-miR-6797-5p, hsa-miR-6798-5p, hsa-miR-6799-5p, hsa-miR-6800-3p, hsa-miR-6801-3p, hsa-miR-6801-5p, hsa-miR-6802-3p, hsa-miR-6803-5p, hsa-miR-6804-3p, hsa-miR-6804-5p, hsa-miR-6805-3p, hsa-miR-6805-5p, hsa-miR-6806-3p, hsa-miR-6806-5p, hsa-miR-6807-3p, hsa-miR-6807-5p, hsa-miR-6808-5p, hsa-miR-6809-3p, hsa-miR-6809-5p, hsa-miR-6810-3p, hsa-miR-6811-3p, hsa-miR-6811-5p, hsa-miR-6812-3p, hsa-miR-6812-5p, hsa-miR-6813-3p,
hsa-miR-6813-5p, hsa-miR-6814-5p, hsa-miR-6815-5p, hsa-miR-6816-3p, hsa-miR-6817-3p, hsa-miR-6817-5p, hsa-miR-6819-3p, hsa-miR-6819-5p, hsa-miR-6820-3p, hsa-miR-6820-5p, hsa-miR-6821-3p, hsa-miR-6821-5p, hsa-miR-6823-3p, hsa-miR-6823-5p, hsa-miR-6824-5p, hsa-miR-6825-5p, hsa-miR-6829-3p, hsa-miR-6829-5p, hsa-miR-6830-3p, hsa-miR-6830-5p, hsa-miR-6831-5p, hsa-miR-6832-5p, hsa-miR-6833-3p, hsa-miR-6833-5p, hsa-miR-6834-5p,
hsa-miR-6835-5p, hsa-miR-6836-3p, hsa-miR-6837-5p, hsa-miR-6838-5p, hsa-miR-6839-3p, hsa-miR-6840-3p, hsa-miR-6840-5p, hsa-miR-6842-3p, hsa-miR-6842-5p, hsa-miR-6843-3p, hsa-miR-6844, hsa-miR-6845-3p, hsa-miR-6845-5p, hsa-miR-6846-3p, hsa-miR-6846-5p, hsa-miR-6847-3p, hsa-miR-6847-5p, hsa-miR-6848-3p, hsa-miR-6848-5p, hsa-miR-6849-3p, hsa-miR-6849-5p, hsa-miR-6851-3p, hsa-miR-6851-5p, hsa-miR-6852-5p, hsa-miR-6854-5p,
hsa-miR-6855-3p, hsa-miR-6855-5p, hsa-miR-6856-3p, hsa-miR-6856-5p, hsa-miR-6857-3p, hsa-miR-6857-5p, hsa-miR-6858-3p, hsa-miR-6858-5p, hsa-miR-6859-3p, hsa-miR-6859-5p, hsa-miR-6860, hsa-miR-6861-3p, hsa-miR-6862-5p, hsa-miR-6863, hsa-miR-6864-3p, hsa-miR-6864-5p, hsa-miR-6865-5p, hsa-miR-6866-5p, hsa-miR-6867-3p, hsa-miR-6867-5p, hsa-miR-6868-3p, hsa-miR-6868-5p, hsa-miR-6869-5p, hsa-miR-6870-5p, hsa-miR-6871-3p,
hsa-miR-6871-5p, hsa-miR-6872-3p, hsa-miR-6872-5p, hsa-miR-6873-3p, hsa-miR-6873-5p, hsa-miR-6874-5p, hsa-miR-6875-3p, hsa-miR-6875-5p, hsa-miR-6876-3p, hsa-miR-6876-5p, hsa-miR-6877-3p, hsa-miR-6878-3p, hsa-miR-6878-5p, hsa-miR-6879-5p, hsa-miR-6880-5p, hsa-miR-6882-3p, hsa-miR-6882-5p, hsa-miR-6883-5p, hsa-miR-6884-5p, hsa-miR-6885-3p, hsa-miR-6887-5p, hsa-miR-6888-3p, hsa-miR-6888-5p, hsa-miR-6889-3p, hsa-miR-6890-3p,
hsa-miR-6890-5p, hsa-miR-6891-3p, hsa-miR-6891-5p, hsa-miR-6892-3p, hsa-miR-6893-5p, hsa-miR-6894-5p, hsa-miR-6895-5p, hsa-miR-7-1-3p, hsa-miR-7-2-3p, hsa-miR-7-5p, hsa-miR-708-3p, hsa-miR-708-5p, hsa-miR-7106-5p, hsa-miR-7107-5p, hsa-miR-7109-3p, hsa-miR-7109-5p, hsa-miR-7110-3p, hsa-miR-7110-5p, hsa-miR-7111-3p, hsa-miR-7111-5p, hsa-miR-7113-3p, hsa-miR-7113-5p, hsa-miR-7150, hsa-miR-7151-3p, hsa-miR-7152-5p,
hsa-miR-7153-5p, hsa-miR-7157-3p, hsa-miR-7157-5p, hsa-miR-7158-3p, hsa-miR-7160-5p, hsa-miR-7161-5p, hsa-miR-7162-3p, hsa-miR-7162-5p, hsa-miR-744-3p, hsa-miR-744-5p, hsa-miR-7515, hsa-miR-759, hsa-miR-760, hsa-miR-761, hsa-miR-762, hsa-miR-764, hsa-miR-765, hsa-miR-766-3p, hsa-miR-766-5p, hsa-miR-767-3p, hsa-miR-767-5p, hsa-miR-769-5p, hsa-miR-770-5p, hsa-miR-7702, hsa-miR-7703,
hsa-miR-7843-3p, hsa-miR-7843-5p, hsa-miR-7844-5p, hsa-miR-7845-5p, hsa-miR-7847-3p, hsa-miR-7849-3p, hsa-miR-7851-3p, hsa-miR-7853-5p, hsa-miR-7854-3p, hsa-miR-7855-5p, hsa-miR-7856-5p, hsa-miR-7975, hsa-miR-7977, hsa-miR-8052, hsa-miR-8053, hsa-miR-8054, hsa-miR-8055, hsa-miR-8061, hsa-miR-8062, hsa-miR-8063, hsa-miR-8065, hsa-miR-8066, hsa-miR-8068, hsa-miR-8069, hsa-miR-8070,
hsa-miR-8073, hsa-miR-8074, hsa-miR-8076, hsa-miR-8079, hsa-miR-8081, hsa-miR-8082, hsa-miR-8083, hsa-miR-8085, hsa-miR-8087, hsa-miR-8485, hsa-miR-873-3p, hsa-miR-873-5p, hsa-miR-874-3p, hsa-miR-874-5p, hsa-miR-875-3p, hsa-miR-876-5p, hsa-miR-877-3p, hsa-miR-877-5p, hsa-miR-885-5p, hsa-miR-887-5p, hsa-miR-889-3p, hsa-miR-891a-3p, hsa-miR-891b, hsa-miR-892a, hsa-miR-892c-3p,
hsa-miR-9-5p, hsa-miR-921, hsa-miR-922, hsa-miR-924, hsa-miR-92a-1-5p, hsa-miR-92a-2-5p, hsa-miR-92a-3p, hsa-miR-92b-3p, hsa-miR-93-3p, hsa-miR-93-5p, hsa-miR-935, hsa-miR-937-5p, hsa-miR-939-3p, hsa-miR-939-5p, hsa-miR-940, hsa-miR-941, hsa-miR-942-3p, hsa-miR-942-5p, hsa-miR-943, hsa-miR-944, hsa-miR-95-5p, hsa-miR-9500, hsa-miR-96-3p, hsa-miR-96-5p, hsa-miR-98-3p,
hsa-miR-98-5p, hsa-miR-99a-3p, hsa-miR-99a-5p, hsa-miR-99b-3p, hsa-miR-99b-5p
